Organism: Homo sapiens
Source: Harmonizome
Disease- or phenotype-causing gene mutations for heritable human diseases or phenotypes curated from biomedical publications

chromosome 3q13.31 deletion syndrome: DEL3Q13.31
chromosome 22q11.2 microduplication syndrome: DUP22Q11.2
{major depressive disorder and accelerated response to antidepressant drug treatment}: FKBP5
{inflammatory bowel disease 4}: IBD4
{?hypertension, essential}: ACSM3
chromosome xq28 duplication syndrome: DUPXQ28
polycystic ovary syndrome 1: PCOS1
chromosome 15q13.3 microdeletion syndrome: DEL15Q13.3
cardiomyopathy, dilated, 1r: ACTC1
pseudohypoaldosteronism, type iid: KLHL3
leukoencephaly with vanishing white matter: EIF2B4
epilepsy, progressive myoclonic 1b: PRICKLE1
sick sinus syndrome 1: SCN5A
{specific language impairment 5}: TM4SF20
enlarged vestibular aqueduct: FOXI1
  OMIM mapping confirmed by DO. [SN]. (Human Disease Ontology, DOID_0050332)
myasthenia gravis, neonatal transient: CHRNG
osseous heteroplasia, progressive: GNAS
corneal dystrophy, fuchs endothelial, 2: FECD2
cardiomyopathy, hypertrophic, midventricular, digenic: MYLK2
chromosome 22q13 duplication syndrome: DUP22Q13
osteogenesis imperfecta, type v: IFITM5
?ragweed sensitivity: RWS
[fasting plasma glucose level qtl 3]: FGQTL3
ullrich congenital muscular dystrophy: COL6A1, COL6A2, COL6A3
  OMIM mapping confirmed by DO. [SN]. (Human Disease Ontology, DOID_0050558)
46xx sex reversal 3: SRXX3
corneal dystrophy, lattice type iiia: TGFBI
{inflammatory bowel disease 8}: IBD8
hemochromatosis: HFE
  A metal metabolism disorder characterized by the accumulation of iron in various organs of the body. (Human Disease Ontology, DOID_2352)
angelman syndrome-like: CDKL5
pontocerebellar hypoplasia, type 6: RARS2
  NT MGI. (Human Disease Ontology, DOID_0060275)

Collection: OMIM Gene-Disease Associations
